GO term: negative regulation of beta-catenin-TCF complex assembly
Species: Bos taurus
Database: Gene Ontology annotations
Description: Any process that stops, prevents or reduces the frequency, rate or extent of beta-catenin-TCF complex assembly.
Identifier: GO:1904864
Synonyms: down regulation of beta-catenin-TCF complex assembly; down regulation of beta-catenin-TCF complex formation; down-regulation of beta-catenin-TCF complex assembly; down-regulation of beta-catenin-TCF complex formation; downregulation of beta-catenin-TCF complex assembly; downregulation of beta-catenin-TCF complex formation
Parent terms: is a negative regulation of protein-containing complex assembly; is a regulation of beta-catenin-TCF complex assembly
Regulates: negatively regulates beta-catenin-TCF complex assembly
Aspect: biological process
Evidence codes: IEA electronic annotation

Genes annotated directly (1):
- DACT1 (dishevelled binding antagonist of beta catenin 1): involved in, IEA
